Organism: Homo sapiens
Source: Enrichr library Azimuth Cell Types 2021
Set type: marker genes of a cell type
Resource: https://azimuth.hubmapconsortium.org/

Genes (10):
- AQP3 (aquaporin 3 (Gill blood group))
- KLRB1 (killer cell lectin like receptor B1)
- FYB1 (FYN binding protein 1)
- GZMA (granzyme A)
- IL7R (interleukin 7 receptor)
- IL32 (interleukin 32)
- TRAC (T cell receptor alpha constant)
- CCL5 (C-C motif chemokine ligand 5)
- GZMK (granzyme K)
- LTB (lymphotoxin beta)

Gene set: CD4+ Effector Memory T CL0001044
